# PSMD5-AS1

Organism: Homo sapiens
Source: miEAA, NPInter precursor

microRNAs (5):
- hsa-mir-107
- hsa-mir-122
- hsa-mir-24-1
- hsa-mir-448
- hsa-mir-6838
